Organism: Rattus norvegicus
Source: Alliance of Genome Resources disease annotations
Evidence codes: IEA electronic annotation

Associated genes (6):
- Ctnnb1 (catenin beta 1): marker via orthology, IEA based on CTNNB1 (Hsa)
- Sparc (secreted protein acidic and cysteine rich): marker via orthology, IEA based on SPARC (Hsa)
- Gnas (GNAS complex locus): implicated via orthology, IEA based on GNAS (Hsa)
- Bmp4 (bone morphogenetic protein 4): marker via orthology, IEA based on BMP4 (Hsa)
- Spp1 (secreted phosphoprotein 1): marker via orthology, IEA based on SPP1 (Hsa)
- Bglap (bone gamma-carboxyglutamate protein): marker via orthology, IEA based on BGLAP (Hsa)

Disease: progressive osseous heteroplasia
A syndrome characterized by infantile onset of dermal ossification followed by progressive bone formation in skeletal muscle and deep fascia that has material basis in heterozygous loss of function mutation in the Gs-alpha isoform of the GNAS gene on chromosome 20q13.32.
Identifier: DOID:0111535
Synonyms: cutaneous ossification; ectopic ossification familial type; familial ectopic ossification; osteodermia; osteoma cutis; osteosis cutis
Parent terms: is a autosomal dominant disease; is a syndrome; is a Metabolic Bone Diseases; is a Heterotopic Ossification; is a Genetic Skin Diseases
